Organism: Bos taurus
Source: Gene Ontology annotations
Aspect: molecular function
Evidence codes: IEA electronic annotation

Genes annotated directly (1):
- SLC7A11 (solute carrier family 7 member 11): enables, IEA

GO term: L-kynurenine transmembrane transporter activity
Enables the transfer of L-kynurenine from one side of a membrane to the other.
Identifier: GO:0140926
Parent terms: is a L-amino acid transmembrane transporter activity
